Organism: Homo sapiens
Source: Orphanet rare diseases and associated genes

Associated genes (1):
- KIF1C (kinesin family member 1C): disease-causing germline mutation(s) (loss of function), PMID:24319291 PMID:24482476

Disease: Autosomal spastic paraplegia type 58
A rare, complex subtype of hereditary spastic paraplegia characterized by variable onset of slowly progressive lower limb spasticity and weakness and prominent cerebellar ataxia, associated with gait disturbances, dysarthria, increased deep tendon reflexes and extensor plantar responses. Additional features may include involuntary movements (i.e. clonus, tremor, fasciculations, chorea), decreased vibration sense, oculomotor abnormalities (e.g. nystagmus) and distal amyotrophy in the upper and lower limbs.
Identifier: ORPHA:397946
Parent terms: is a Autosomal recessive complex spastic paraplegia
